Breast_Korkola07_182genes-PAMGeneList
Homo sapiens, GeneSigDB

Additional File 5a-One excel file listing the gene sets derived from PAM  SAM  a correlation based technique  and the overlapping gene list. Available under cDNA clones and gene identifiers in UCSF prediction sets [36]. cDNA clones and gene identifiers in UCSF predictive gene sets-PAM analysis

Tissue: Breast
Study organism: Human
Platform: Research_Genetics
Source paper: PMID 17428335, tableS5a1

Genes (121):
- GNAL (G protein subunit alpha L)
- MMP15 (matrix metallopeptidase 15)
- CDH15 (cadherin 15)
- RP11-645C24.1
- PCSK2 (proprotein convertase subtilisin/kexin type 2)
- DCAF13 (DDB1 and CUL4 associated factor 13)
- CYP4B1 (cytochrome P450 family 4 subfamily B member 1)
- C4A (complement C4A (Chido/Rodgers blood group))
- ARHGEF6 (Rac/Cdc42 guanine nucleotide exchange factor 6)
- ZIC2 (Zic family zinc finger 2)
- PSMD12 (proteasome 26S subunit, non-ATPase 12)
- NFIC (nuclear factor I C)
- NFIX (nuclear factor I X)
- TIMP2 (TIMP metallopeptidase inhibitor 2)
- FADD (Fas associated via death domain)
- CZIB (CXXC motif containing zinc binding protein)
- HLF (HLF transcription factor, PAR bZIP family member)
- H1-0 (H1.0 linker histone)
- NFIA (nuclear factor I A)
- ERBB2 (erb-b2 receptor tyrosine kinase 2)
- EPS15 (epidermal growth factor receptor pathway substrate 15)
- PDCD4 (programmed cell death 4)
- GTPBP4 (GTP binding protein 4)
- HSPH1 (heat shock protein family H (Hsp110) member 1)
- CMPK2 (cytidine/uridine monophosphate kinase 2)
- NPIPA1 (nuclear pore complex interacting protein family member A1)
- TAL1 (TAL bHLH transcription factor 1, erythroid differentiation factor)
- BTG2 (BTG anti-proliferation factor 2)
- CALU (calumenin)
- RBM6 (RNA binding motif protein 6)
- INSR (insulin receptor)
- S100A2 (S100 calcium binding protein A2)
- PLAG1 (PLAG1 zinc finger)
- GALK1 (galactokinase 1)
- ZNF217 (zinc finger protein 217)
- MKNK1 (MAPK interacting serine/threonine kinase 1)
- NAT1 (N-acetyltransferase 1)
- FRY (FRY microtubule binding protein)
- ESR1 (estrogen receptor 1)
- HSPE1 (heat shock protein family E (Hsp10) member 1)
- ITPR1 (inositol 1,4,5-trisphosphate receptor type 1)
- AURKA (aurora kinase A)
- KRT7 (keratin 7)
- RPL18 (ribosomal protein L18)
- GLDC (glycine decarboxylase)
- MYB (MYB proto-oncogene, transcription factor)
- TGFB2 (transforming growth factor beta 2)
- GLUL (glutamate-ammonia ligase)
- RPS24 (ribosomal protein S24)
- IL6ST (interleukin 6 cytokine family signal transducer)
- ACSL3 (acyl-CoA synthetase long chain family member 3)
- RAE1 (ribonucleic acid export 1)
- CSE1L (chromosome segregation 1 like)
- PAICS (phosphoribosylaminoimidazole carboxylase and phosphoribosylaminoimidazolesuccinocarboxamide synthase)
- MUC2 (mucin 2, oligomeric mucus/gel-forming)
- NRG1 (neuregulin 1)
- ZMYM6 (zinc finger MYM-type containing 6)
- ART4 (ADP-ribosyltransferase 4 (inactive) (Dombrock blood group))
- RAB22A (RAB22A, member RAS oncogene family)
- PATJ (PATJ crumbs cell polarity complex component)
- CDH1 (cadherin 1)
- LTBR (lymphotoxin beta receptor)
- SNCA (synuclein alpha)
- MMP11 (matrix metallopeptidase 11)
- PITX2 (paired like homeodomain 2)
- PTP4A1 (protein tyrosine phosphatase 4A1)
- ITGA9 (integrin subunit alpha 9)
- HRH1 (histamine receptor H1)
- UBE2C (ubiquitin conjugating enzyme E2 C)
- ITGB1BP1 (integrin subunit beta 1 binding protein 1)
- AARS1 (alanyl-tRNA synthetase 1)
- LAD1 (ladinin 1)
- CHM (CHM Rab escort protein)
- BTD (biotinidase)
- SKAP1 (src kinase associated phosphoprotein 1)
- GYPA (glycophorin A (MNS blood group))
- YWHAQ (tyrosine 3-monooxygenase/tryptophan 5-monooxygenase activation protein theta)
- REG1A (regenerating family member 1 alpha)
- GMFB (glia maturation factor beta)
- MSMO1 (methylsterol monooxygenase 1)
- ST6GALNAC2 (ST6 N-acetylgalactosaminide alpha-2,6-sialyltransferase 2)
- MEST (mesoderm specific transcript)
- IGF2 (insulin like growth factor 2)
- RPL10 (ribosomal protein L10)
- SUMO2 (small ubiquitin like modifier 2)
- WASF2 (WASP family member 2)
- GREM1 (gremlin 1, DAN family BMP antagonist)
- CD3D (CD3 delta subunit of T-cell receptor complex)
- GSTM2 (glutathione S-transferase mu 2)
- MICU2 (mitochondrial calcium uptake 2)
- TFAP2C (transcription factor AP-2 gamma)
- KPNA2 (karyopherin subunit alpha 2)
- GNAS (GNAS complex locus)
- MYBL2 (MYB proto-oncogene like 2)
- MAD2L1 (mitotic arrest deficient 2 like 1)
- S100A8 (S100 calcium binding protein A8)
- BRCA2 (BRCA2 DNA repair associated)
- COL4A5 (collagen type IV alpha 5 chain)
- OXTR (oxytocin receptor)
- AFP (alpha fetoprotein)
- HPN (hepsin)
- H2AZ1 (H2A.Z variant histone 1)
- KIFAP3 (kinesin associated protein 3)
- PPP2R5A (protein phosphatase 2 regulatory subunit B'alpha)
- MMP3 (matrix metallopeptidase 3)
- NDP (norrin cystine knot growth factor NDP)
- DHRS4 (dehydrogenase/reductase 4)
- CDH3 (cadherin 3)
- PTPN7 (protein tyrosine phosphatase non-receptor type 7)
- RGS16 (regulator of G protein signaling 16)
- BIRC5 (baculoviral IAP repeat containing 5)
- KCNG1 (potassium voltage-gated channel modifier subfamily G member 1)
- LRP2 (LDL receptor related protein 2)
- COL4A6 (collagen type IV alpha 6 chain)
- PSMA5 (proteasome 20S subunit alpha 5)
- TBC1D20 (TBC1 domain family member 20)
- SLC2A1 (solute carrier family 2 member 1)
- PIK3CA (phosphatidylinositol-4,5-bisphosphate 3-kinase catalytic subunit alpha)
- PTHLH (parathyroid hormone like hormone)
- LTF (lactotransferrin)
- MTFR1 (mitochondrial fission regulator 1)
